GO term: intermediate filament organization
Species: Gallus gallus
Database: Gene Ontology annotations
Description: Control of the spatial distribution of intermediate filaments; includes organizing filaments into meshworks, bundles, or other structures, as by cross-linking.
Identifier: GO:0045109
Synonyms: intermediate filament organisation
Parent terms: is a intermediate filament cytoskeleton organization; is a supramolecular fiber organization
Child terms with annotated genes: intermediate filament bundle assembly (7)
Aspect: biological process
Evidence codes: IBA biological aspect of ancestor; IEA electronic annotation; ISS sequence or structural similarity

Genes annotated directly (1):
- DES (desmin): involved in, ISS; IBA

Genes annotated directly: involved in, IBA (28):
LOC121107692, KRT6A, KRT9, A0A8V0ZYG9, LOC431300, KRT14, A0A8V1A8U0, LOC107055419, KRT10, KRT3, KRT80, KRT75L1, KRT23, LOC112529929, AGFG1, A0A8V0ZNK1, KRT13, LOC768978, KRT75L2, LOC771995, KRT75L4, KRT17, KRT75, KRT24, LOC100857659,
KRT5, PRPH, KRT7

Genes annotated directly: involved in, IEA (6):
- KLHL24 (kelch like family member 24)
- LOC121109863 (microtubule-actin cross-linking factor 1-like)
- NEFL (neurofilament, light polypeptide)
- KRT18 (keratin 18)
- DNAJB6 (DnaJ heat shock protein family (Hsp40) member B6)
- DSP (desmoplakin)

Genes annotated directly: involved in, IBA; IEA (5):
BFSP2, A0A8V0YZ16, VIM, KRT40, GFAP

Further genes annotated to more specific terms (4):
NEFH, NEFM, PKP1, PKP2
